Organism: Canis lupus familiaris
Source: Gene Ontology annotations
Aspect: molecular function
Evidence codes: IBA biological aspect of ancestor; IEA electronic annotation

Genes annotated directly (4):
- SCN10A (sodium voltage-gated channel alpha subunit 10): enables, IEA; IBA
- SCN2B (sodium voltage-gated channel beta subunit 2): enables, IEA
- SCN3B (sodium voltage-gated channel beta subunit 3): enables, IEA
- SCN5A (sodium voltage-gated channel alpha subunit 5): enables, IBA; IEA

GO term: voltage-gated sodium channel activity involved in cardiac muscle cell action potential
Enables the transmembrane transfer of a sodium ion by a voltage-gated channel through the plasma membrane of a cardiac muscle cell contributing to the depolarization phase of an action potential. A voltage-gated channel is a channel whose open state is dependent on the voltage across the membrane in which it is embedded.
Identifier: GO:0086006
Parent terms: is a voltage-gated sodium channel activity
Child terms with annotated genes: voltage-gated sodium channel activity involved in AV node cell action potential (1); voltage-gated sodium channel activity involved in bundle of His cell action potential (1); voltage-gated sodium channel activity involved in Purkinje myocyte action potential (1); voltage-gated sodium channel activity involved in SA node cell action potential (1)
